Organism: Rattus norvegicus
Source: miEAA, GO Annotations indirect mature

microRNAs (16):
- rno-miR-1-3p
- rno-miR-106b-5p
- rno-miR-124-3p
- rno-miR-146a-5p
- rno-miR-190a-5p
- rno-miR-203a-3p
- rno-miR-206-3p
- rno-miR-30a-5p
- rno-miR-30c-5p
- rno-miR-320-3p
- rno-miR-338-3p
- rno-miR-351-3p
- rno-miR-383-5p
- rno-miR-7a-5p
- rno-miR-7b
- rno-miR-93-5p

microRNA set: positive regulation of transcription regulatory region DNA binding (GO:2000679)
